pulmonary tuberculosis
Saccharomyces cerevisiae S288C, Alliance of Genome Resources disease annotations

A tuberculosis that is a contagious disease located in lungs. The infection has symptom fever, has symptom cough, has symptom difficulty in breathing, has symptom inflammatory infiltrations, has symptom formation of tubercles, has symptom caseation, has symptom pleural effusion, and has symptom fibrosis.

Identifier: DOID:2957
Synonyms: Pulmonary Consumption; pulmonary consumptions; Pulmonary Phthises; Pulmonary Phthisis; pulmonary tuberculoses
Parent terms: is a tuberculosis; is a lung disease; is a Respiratory Tract Infections
Evidence codes: IEA electronic annotation

Associated genes (12):
- SMF2 (divalent metal ion transporter SMF2): implicated via orthology, IEA based on SLC11A1 (Hsa)
- GLC3 (1,4-alpha-glucan branching enzyme): implicated via orthology, IEA based on GBE1 (Hsa)
- SMF3 (putative divalent metal ion transporter SMF3): implicated via orthology, IEA based on SLC11A1 (Hsa)
- PTP1 (tyrosine protein phosphatase PTP1): implicated via orthology, IEA based on PTPN22 (Hsa)
- CTS2 (putative chitinase): marker via orthology, IEA based on CHIT1 (Hsa)
- GTT2 (glutathione transferase GTT2): implicated via orthology, IEA based on GSTT1 (Hsa)
- SCH9 (serine/threonine protein kinase SCH9): implicated via orthology, IEA based on AKT1 (Hsa)
- SMF1 (divalent metal ion transporter SMF1): implicated via orthology, IEA based on SLC11A1 (Hsa)
- SDP1 (mitogen-activated protein kinase tyrosine protein phosphatase SDP1): implicated via orthology, IEA based on DUSP14 (Hsa)
- AAH1 (adenine deaminase): marker via orthology, IEA based on ADA (Hsa)
- STE6 (ATP-binding cassette a-factor transporter STE6): implicated via orthology, IEA based on ABCB1 (Hsa)
- BNA2 (dioxygenase BNA2): marker via orthology, IEA based on IDO1 (Hsa)
